protein farnesyltransferase activity
Homo sapiens, Gene Ontology annotations

Catalysis of the reaction: L-cysteinyl-[protein] + (2E,6E)-farnesyl diphosphate = S-(2E,6E)-farnesyl-L-cysteinyl-[protein] + diphosphate.

Identifier: GO:0004660
Synonyms: protein-cysteine farnesyltransferase activity
Parent terms: is a protein prenyltransferase activity
Aspect: molecular function
Evidence codes: EXP inferred from experiment; IBA biological aspect of ancestor; IDA direct assay; IEA electronic annotation; TAS traceable author statement

Genes annotated directly (2):
- FNTA (farnesyltransferase, CAAX box, subunit alpha): contributes to, IDA PMID:19228685; IBA | enables, EXP PMID:12036349; EXP PMID:12825937; IDA PMID:16893176; EXP PMID:19246009; 3 more
- FNTB (farnesyltransferase, CAAX box, subunit beta): contributes to, IDA PMID:19228685; IBA | enables, EXP PMID:12036349; EXP PMID:12825937; IDA PMID:16893176; EXP PMID:19246009; 1 more
